Organism: Homo sapiens
Source: DisGeNET, curated associations
Class: Disease or Syndrome

Associated genes (5):
- COL1A1 (collagen type I alpha 1 chain): score 1.00; CTD, GENOMICS_ENGLAND, ORPHANET, UNIPROT; 15 papers
- COL1A2 (collagen type I alpha 2 chain): score 0.89; ORPHANET, UNIPROT; 6 papers
- SPARC (secreted protein acidic and cysteine rich): score 0.30; CTD; 1 papers
- CRTAP (cartilage associated protein): score 0.30; CTD; 1 papers
- P3H1 (prolyl 3-hydroxylase 1): score 0.30; CTD; 1 papers

Disease: Lobstein Disease
UMLS: C0023931
